GO term: attachment of GPI anchor to protein
Species: Bos taurus
Database: Gene Ontology annotations
Description: A transamidation reaction that results in the cleavage of the polypeptide chain and the concomitant transfer of the GPI anchor to the newly formed carboxy-terminal amino acid of the anchored protein. The cleaved C-terminal contains the C-terminal GPI signal sequence of the newly synthesized polypeptide chain.
Identifier: GO:0016255
Parent terms: is a protein maturation; part of GPI anchored protein biosynthesis
Aspect: biological process
Evidence codes: IBA biological aspect of ancestor; IEA electronic annotation; ISS sequence or structural similarity

Genes annotated directly (5):
- PIGS (phosphatidylinositol glycan anchor biosynthesis class S): involved in, IEA; ISS; IBA
- PIGT (phosphatidylinositol glycan anchor biosynthesis class T): involved in, IEA; IBA
- PIGU (phosphatidylinositol glycan anchor biosynthesis class U): involved in, IEA
- PIGK (phosphatidylinositol glycan anchor biosynthesis class K): involved in, IEA; ISS; IBA
- GPAA1 (glycosylphosphatidylinositol anchor attachment 1): involved in, IEA
